Compounds and their targets, Probes & Drugs
Organism: Homo sapiens

PF-07202954: DGAT2 (inhibitor; biochemical pActivity 8.0; cellular pActivity 7.96)
BMS-496: DGKA (biochemical pActivity 5.82); DGKZ (biochemical pActivity 4.8)
BMS-332: DGKA (biochemical pActivity 6.34; cellular pActivity 7.37); DGKZ (biochemical pActivity 6.34; cellular pActivity 7.37)
DIOCTANOYLGLYCOL: DGKA (cellular pActivity 4.24)
pasodacigib: DGKA (inhibitor; biochemical pActivity 9.3)
compound 16 [PMID: 40916365]: DGKA (inhibitor; biochemical pActivity 9.57)
BMS-684: DGKG (biochemical pActivity 5.72); DGKA (inhibitor; biochemical pActivity 7.82); DGKB (biochemical pActivity 5.6)
BMS-986408: DGKZ (degrader; biochemical pActivity 8.7); DGKA (degrader; biochemical pActivity 9.52)
alcudacigib: DGKZ (inhibitor; biochemical pActivity 8.05)
PD194807: DGOA (substrate; covalent)
PD193863: DHAA (covalent)
PD194584: DHAA (covalent)
PD195116: DHAA (covalent)
DIHYDROXYACETONE: DHAK (substrate; covalent)
SH-42: DHCR24 (cellular pActivity 8.38)
PD127889: DHCR24 (cellular pActivity 8.6)
compound 9 [PMID: 15615544]: DHFR (biochemical pActivity 10.11); SLC19A1 (cellular pActivity 6.28)
PD207014: DHFR (biochemical pActivity 4.04); FOLA (biochemical pActivity 6.48)
PD183211: DHFR (biochemical pActivity 4.28)
PF-DcpSi: DHFR (biochemical pActivity 4.28); DCPS (biochemical pActivity 9.96)
PD095822: DHFR (biochemical pActivity 4.36); DHFRI (biochemical pActivity 8.62); FOLA (biochemical pActivity 6.52)
PD183212: DHFR (biochemical pActivity 4.49)
PD 130883: DHFR (biochemical pActivity 4.65); TYMS (biochemical pActivity 6.21)
PD218526: DHFR (biochemical pActivity 4.66); DCPS (biochemical pActivity 6.85)
PD183374: DHFR (biochemical pActivity 4.75)
PD181261: DHFR (biochemical pActivity 4.82)
PD181623: DHFR (biochemical pActivity 4.82)
PD095806: DHFR (biochemical pActivity 4.83); FOLA (biochemical pActivity 7.18)
PD182808: DHFR (biochemical pActivity 4.87); PIK3CG (biochemical pActivity 5.07)
PD183210: DHFR (biochemical pActivity 4.89)
PD183198: DHFR (biochemical pActivity 4.96)
PD181260: DHFR (biochemical pActivity 5.0)
PD007845: DHFR (biochemical pActivity 5.07); FOLA (biochemical pActivity 6.4)
PD183194: DHFR (biochemical pActivity 5.16)
PD180275: DHFR (biochemical pActivity 5.3)
PD216843: DHFR (biochemical pActivity 5.4)
PD183193: DHFR (biochemical pActivity 5.43)
PD183197: DHFR (biochemical pActivity 5.46)
PD006583: DHFR (biochemical pActivity 5.54)
N*6*-Benzyl-quinazoline-2,4,6-triamine: DHFR (biochemical pActivity 5.62); FOLA (biochemical pActivity 5.57)
